Organism: Caenorhabditis elegans
Source: Gene Ontology annotations
Aspect: molecular function
Evidence codes: IDA direct assay; IEA electronic annotation

Genes annotated directly (1):
- aak-2: enables, IDA PMID:15574588; IDA PMID:29414769; IEA

GO term: AMP-activated protein kinase activity
Catalysis of the reaction: ATP + a protein = ADP + a phosphoprotein. This reaction requires the presence of AMP.
Identifier: GO:0004679
Synonyms: 5'-AMP-activated protein kinase activity; protein kinase A activity
Parent terms: is a protein serine/threonine kinase activity
